MP_ABNORMAL_NK_T_CELL_MORPHOLOGY
Mus musculus, MSigDB 2026.2.Mm, Mammalian Phenotype Ontology

any structural anomaly of the distinct lineage of T cells expressing natural killer cell markers and having T cell receptors characterized by the usage of a restricted repertoire of variable region gene segments

Exact source: MP:0008036

Members (116):
- 1700016L21Rik (RIKEN cDNA 1700016L21 gene)
- Abcg8 (ATP binding cassette subfamily G member 8)
- Adrb3 (adrenergic receptor, beta 3)
- Arb2a (ARB2 cotranscriptional regulator A)
- Arhgef1 (Rho guanine nucleotide exchange factor 1)
- Arpc1b (actin related protein 2/3 complex, subunit 1B)
- Atad2b (ATPase family, AAA domain containing 2B)
- Atf2 (activating transcription factor 2)
- Babam1 (BRISC and BRCA1 A complex member 1)
- Bach2 (BTB and CNC homology, basic leucine zipper transcription factor 2)
- Bahd1 (bromo adjacent homology domain containing 1)
- Card11 (caspase recruitment domain family, member 11)
- Ccr4 (C-C motif chemokine receptor 4)
- Ccr5 (C-C motif chemokine receptor 5)
- Cd1d1 (CD1d1 antigen)
- Cd247 (CD247 antigen)
- Cd38 (CD38 antigen)
- Chd7 (chromodomain helicase DNA binding protein 7)
- Clpp (caseinolytic mitochondrial matrix peptidase proteolytic subunit)
- Cog6 (component of oligomeric golgi complex 6)
- Col7a1 (collagen, type VII, alpha 1)
- Cox14 (cytochrome c oxidase assembly protein 14)
- Cxcl16 (C-X-C motif chemokine ligand 16)
- Cxcr2 (C-X-C motif chemokine receptor 2)
- Dclre1c (DNA cross-link repair 1C)
- Dele1 (DAP3 binding cell death enhancer 1)
- Dph6 (diphthamine biosynthesis 6)
- Elf4 (E74 like ETS transcription factor 4)
- Fam3a (FAM3 metabolism regulating signaling molecule A)
- Fnip1 (folliculin interacting protein 1)
- Fyn (Fyn proto-oncogene, Src family tyrosine kinase)
- Gimap5 (GTPase, IMAP family member 5)
- Gimap6 (GTPase, IMAP family member 6)
- Gmds (GDP-mannose 4, 6-dehydratase)
- Gpr83 (G protein-coupled receptor 83)
- Hbs1l (Hbs1-like (S. cerevisiae))
- Hcfc2 (host cell factor C2)
- Hhat (hedgehog acyltransferase)
- Hmgb1 (high mobility group box 1)
- Id2 (inhibitor of DNA binding 2)
- Ifng (interferon gamma)
- Il15 (interleukin 15)
- Il15ra (interleukin 15 receptor, alpha chain)
- Il17rb (interleukin 17 receptor B)
- Il2rb (interleukin 2 receptor, beta chain)
- Itgb2 (integrin beta 2)
- Itk (IL2 inducible T cell kinase)
- Jak3 (Janus kinase 3)
- Kdelr1 (KDEL (Lys-Asp-Glu-Leu) endoplasmic reticulum protein retention receptor 1)
- Kmt2e (lysine (K)-specific methyltransferase 2E)
- Krtap8-1 (keratin associated protein 8-1)
- Lcp2 (lymphocyte cytosolic protein 2)
- Lmbr1l (limb region 1 like)
- Ltbr (lymphotoxin B receptor)
- Lyst (lysosomal trafficking regulator)
- Map3k14 (mitogen-activated protein kinase kinase kinase 14)
- Mettl5 (methyltransferase 5, N6-adenosine)
- Mettl6 (methyltransferase 6, methylcytidine)
- Mfng (MFNG O-fucosylpeptide 3-beta-N-acetylglucosaminyltransferase)
- Ncf2 (neutrophil cytosolic factor 2)
- Nfil3 (nuclear factor, interleukin 3, regulated)
- Nfkb1 (nuclear factor of kappa light polypeptide gene enhancer in B cells 1, p105)
- Nhej1 (non-homologous end joining factor 1)
- Nub1 (negative regulator of ubiquitin-like proteins 1)
- Nudcd3 (NudC domain containing 3)
- Pax5 (paired box 5)
- Pcsk1 (proprotein convertase subtilisin/kexin type 1)
- Pdgfc (platelet-derived growth factor, C polypeptide)
- Pdgfra (platelet derived growth factor receptor, alpha polypeptide)
- Pdia6 (protein disulfide isomerase associated 6)
- Pepd (peptidase D)
- Pik3r1 (phosphoinositide-3-kinase regulatory subunit 1)
- Pip4p1 (phosphatidylinositol-4,5-bisphosphate 4-phosphatase 1)
- Pld4 (phospholipase D family member 4)
- Ppp3cb (protein phosphatase 3, catalytic subunit, beta isoform)
- Prdx1 (peroxiredoxin 1)
- Prkab1 (protein kinase, AMP-activated, beta 1 non-catalytic subunit)
- Prkcq (protein kinase C, theta)
- Prkdc (protein kinase, DNA activated, catalytic polypeptide)
- Prss54 (serine protease 54)
- Prss57 (serine protease 57)
- Psmb11 (proteasome (prosome, macropain) subunit, beta type, 11)
- Ptprc (protein tyrosine phosphatase receptor type C)
- Rag2 (recombination activating gene 2)
- Rasal3 (RAS protein activator like 3)
- Relb (Relb proto-oncogene, NFKB subunit)
- Rhobtb1 (Rho-related BTB domain containing 1)
- Rhoh (ras homolog family member H)
- Sesn1 (sestrin 1)
- Sh2d1a (SH2 domain containing 1A)
- Sik3 (SIK family kinase 3)
- Sms (spermine synthase)
- Socs1 (suppressor of cytokine signaling 1)
- Spns2 (SPNS lysolipid transporter 2, sphingosine-1-phosphate)
- Spred1 (sprouty protein with EVH-1 domain 1, related sequence)
- Stat1 (signal transducer and activator of transcription 1)
- Stim1 (stromal interaction molecule 1)
- Stk26 (serine/threonine kinase 26)
- Tap2 (transporter 2, ATP-binding cassette, sub-family B (MDR/TAP))
- Tbk1 (TANK-binding kinase 1)
- Tbx21 (T-box 21)
- Themis (thymocyte selection associated)
- Tle4 (transducin-like enhancer of split 4)
- Tmem150b (transmembrane protein 150B)
- Tmprss6 (transmembrane serine protease 6)
- Tox (thymocyte selection-associated high mobility group box)
- Tppp3 (tubulin polymerization-promoting protein family member 3)
- Traj18 (T cell receptor alpha joining 18)
- Txnip (thioredoxin interacting protein)
- Ubd (ubiquitin D)
- Ube3c (ubiquitin protein ligase E3C)
- Vav1 (vav guanine nucleotide exchange factor 1)
- Xrcc5 (X-ray repair complementing 5)
- Zbtb16 (zinc finger and BTB domain containing 16)
- Zfp335 (zinc finger protein 335)
- Zfp683 (zinc finger protein 683)
